Organism: Homo sapiens
Source: Harmonizome dataset Pathway Commons Protein-Protein Interactions
Set type: interacting protein
Association: protein-protein associations from low-throughput or high-throughput protein-protein interaction data
Measurement: association by data aggregation

Genes (1838):
AARS1, AATF, ABAT, ABCD1, ABCF1, ABCF3, ABO, ABRAXAS1, ABRAXAS2, ABT1, ACAA1, ACACA, ACAD9, ACIN1, ACLY, ACO2, ACOT13, ACOT8, ACSL4, ACSS2, ACTA2, ACTB, ACTBL2, ACTC1, ACTG1,
ACTG2, ACTL6A, ACTN1, ACTN2, ACTN3, ACTN4, ACTR1A, ACTR2, ACTR3, ADAR, ADD1, ADH7, ADK, ADNP, ADSL, AFDN, AFG2A, AFG2B, AFG3L2, AGO1, AGO2, AGO3, AGPAT5, AGR2, AHCY,
AHCYL1, AHCYL2, AHNAK, AIFM1, AIMP1, AIMP2, AKAP8, AKAP8L, AKR1C1, AKR7A2, AKT1, ALAD, ALB, ALDH18A1, ALDH1B1, ALDH1L2, ALDH2, ALDH3A2, ALDH7A1, ALDH9A1, ALDOA, ALDOC, ALYREF, AMBRA1, AMPD1,
ANAPC1, ANKFY1, ANKHD1, ANLN, ANP32A, ANP32B, ANPEP, ANXA1, ANXA11, ANXA2, ANXA4, ANXA6, ANXA7, AP1B1, AP2A1, AP2A2, AP2B1, AP2M1, AP3B1, AP3D1, AP3S1, APBB1IP, APEH, APEX1, API5,
APOBEC3C, APOL2, AQR, ARAP1, ARCN1, ARF1, ARF4, ARF5, ARF6, ARFGEF2, ARHGAP1, ARHGAP4, ARHGDIB, ARHGEF1, ARHGEF10L, ARHGEF2, ARHGEF7, ARID1A, ARID1B, ARID5B, ARL2, ARPC3, ARPC4, ARRB1, ASAH1,
ASB1, ASB2, ASCC3, ASNS, ASPRV1, ATAD1, ATAD3A, ATAD3C, ATG7, ATIC, ATL3, ATM, ATP1A1, ATP1A2, ATP1A3, ATP1A4, ATP1B3, ATP2A1, ATP2A2, ATP2A3, ATP2B1, ATP2B2, ATP2B3, ATP2B4, ATP4A,
ATP5F1A, ATP5F1B, ATP5F1C, ATP5PO, ATP6V1A, ATP6V1B2, ATP6V1C1, ATP6V1E1, ATP6V1H, ATR, ATRX, ATXN10, ATXN2, AURKA, AURKB, AXIN1, BABAM1, BABAM2, BAG2, BAG4, BAG6, BAZ1A, BCAS2, BCL7C, BCLAF1,
BLM, BMP2K, BOP1, BPNT1, BRCC3, BRD8, BRIX1, BROX, BSG, BTAF1, BTRC, BUB1, BUB1B, BUB3, BZW1, BZW2, C11ORF48, C11orf58, C1QBP, C8orf33, CA9, CACNA1C, CACYBP, CAD, CALML3,
CALML5, CAMK2D, CAMK2G, CANX, CAP1, CAPG, CAPN2, CAPRIN1, CAPZA1, CAPZA2, CAPZB, CARD9, CARM1, CARS1, CASC3, CASP10, CASP3, CAT, CBR1, CBS, CBX3, CCDC110, CCDC124, CCDC22, CCNB1,
CCNT1, CCP110, CCT2, CCT3, CCT4, CCT5, CCT6A, CCT7, CCT8, CD36, CD44, CD46, CD63, CD81, CD9, CDC16, CDC23, CDC27, CDC37, CDC42, CDC42BPB, CDC5L, CDC73, CDCP1, CDK1,
CDK12, CDK2, CDK3, CDK5, CDK9, CDKN2AIP, CDSN, CELF2, CEP97, CES2, CFL1, CFTR, CHD1L, CHD3, CHD4, CHD6, CHD7, CHD8, CHEK1, CHERP, CHI3L1, CHLSN, CHMP2A, CHMP4B, CIRBP,
CKAP4, CKAP5, CLDN3, CLGN, CLIC1, CLIC2, CLIC5, CLINT1, CLN3, CLNS1A, CLP1, CLTA, CLTB, CLTC, CLTCL1, CMSS1, CNDP2, CNN2, CNOT1, CNOT10, CNOT11, CNOT3, COASY, COBLL1, COG1,
COG4, COG6, COL19A1, COL3A1, COLGALT1, COMMD5, COMT, COPA, COPB1, COPB2, COPE, COPG1, COPG2, COPS2, COPS3, COPS4, COPS5, COPS6, COPS7A, COPS7B, COPS8, COPZ1, CORO1B, CORO1C, CORO7,
CPLANE1, CPNE1, CPNE3, CPNE7, CPSF1, CPSF2, CPSF3, CPSF4, CPSF6, CPSF7, CPT1A, CS, CSDE1, CSE1L, CSK, CSNK2A1, CSNK2B, CST4, CSTA, CSTF3, CTCF, CTNNA1, CTPS1, CTPS2, CTSD,
CTTN, CUL1, CUL2, CUL3, CUL4A, CUL4B, CUL5, CYFIP1, CYFIP2, CYRIA, CYRIB, DAB2, DAGLB, DARS1, DAZAP1, DBR1, DCAF1, DCAF11, DCAF17, DCAF5, DCPH1, DCTN1, DCTN2, DCUN1D1, DCUN1D5,
DDA1, DDB1, DDB2, DDOST, DDX1, DDX10, DDX17, DDX18, DDX19A, DDX19B, DDX21, DDX23, DDX24, DDX31, DDX39A, DDX39B, DDX3X, DDX4, DDX41, DDX42, DDX46, DDX47, DDX5, DDX50, DDX52,
DDX55, DDX56, DDX6, DEK, DEPDC7, DFFB, DHCR24, DHCR7, DHX15, DHX29, DHX30, DHX36, DHX57, DHX8, DHX9, DIAPH1, DIAPH3, DIDO1, DIMT1, DIPK1B, DKC1, DLD, DLGAP3, DLST, DMAP1,
DNAAF5, DNAJA1, DNAJA2, DNAJB1, DNAJB6, DNAJC10, DNAJC13, DNAJC21, DNAJC9, DNM1, DNM1L, DNM2, DNM3, DOCK1, DOCK2, DOCK5, DOCK8, DPF2, DPYSL2, DRG1, DSC1, DSP, DSTN, DTD1, DTYMK,
DUSP6, DYNC1H1, DYNC1I2, DYNC1LI1, DYNC1LI2, EBNA1BP2, ECHS1, ECPAS, ECT2, EEF1A1, EEF1A2, EEF1B2, EEF1D, EEF1G, EEF2, EEFSEC, EFHD2, EFTUD2, EHD1, EHD4, EIF2AK2, EIF2S1, EIF2S2, EIF2S3, EIF3B,
EIF3D, EIF3E, EIF3F, EIF3G, EIF3H, EIF3I, EIF3K, EIF3L, EIF3M, EIF4A1, EIF4A2, EIF4A3, EIF4EBP3, EIF4G1, EIF4G2, EIF4G3, EIF4H, EIF5, EIF5B, EIF6, ELAVL1, ELAVL2, ELMO1, ELMO2, EMG1,
EML4, ENAH, ENO1, ENO2, EPB41, EPB41L1, EPB41L2, EPCAM, EPN1, EPPK1, EPS15, EPS8L2, ERAL1, ERCC1, ERCC4, ERCC6, ERGIC3, ERLIN1, ERLIN2, ESD, ESR2, ESYT1, ESYT2, ETF1, ETFA,
ETV6, EWSR1, EXOC1, EXOC2, EXOC3, EXOC4, EXOC5, EXOC7, EXOC8, EXOSC10, EXOSC2, EXOSC6, EXOSC9, EZR, F7, FABP5, FAF2, FAM120A, FANCD2, FANCI, FAR1, FARSB, FASN, FAU, FBF1,
FBXL3, FBXO25, FCHO2, FCSK, FDFT1, FEN1, FERMT1, FERMT2, FERMT3, FHOD1, FIG4, FIP1L1, FIS1, FKBP1A, FKBP4, FKBP8, FLG, FLNA, FLNB, FLNC, FLOT1, FLOT2, FN1, FNTA, FNTB,
FRG1, FSCN1, FTSJ3, FUBP1, FUBP3, FUS, FXR1, FXR2, FYTTD1, G3BP1, G3BP2, G6PD, GALE, GALK1, GANAB, GAPDH, GAR1, GARS1, GART, GATAD2A, GATAD2B, GBE1, GCN1, GDI1, GDI2,
GEMIN4, GEMIN5, GET3, GET4, GFPT1, GFPT2, GLMN, GLRX3, GLUD1, GMPS, GNA12, GNA13, GNA14, GNAI2, GNAI3, GNAL, GNAO1, GNAS, GNAT3, GNE, GNL2, GNL3, GOT1, GPA33, GPI,
GPN1, GRK2, GRK3, GRSF1, GRWD1, GSDME, GSK3B, GSN, GSPT1, GSTK1, GSTO1, GTF2I, GTF3C1, GTF3C2, GTF3C3, GTF3C4, GTPBP1, GTPBP10, GTPBP4, GULP1, H1-0, H1-10, H1-2, H1-5, H2AC1,
H2AC13, H2AC14, H2AC4, H2AC6, H2AZ2, H2BC11, H2BC12L, H2BC13, H2BC17, H2BC21, H3-4, H4C6, HACD3, HADHA, HADHB, HARS1, HAT1, HBS1L, HDAC1, HDAC2, HDAC5, HDHD5, HDLBP, HEATR3, HEBP2,
HELLS, HIP1R, HIRA, HLA-A, HLA-B, HLTF, HMGA1, HMGB1, HMGB2, HMGB3, HNRNPA0, HNRNPA1, HNRNPA2B1, HNRNPA3, HNRNPAB, HNRNPC, HNRNPCL1, HNRNPD, HNRNPDL, HNRNPF, HNRNPH1, HNRNPH2, HNRNPH3, HNRNPK, HNRNPL,
HNRNPM, HNRNPR, HNRNPU, HNRNPUL1, HNRNPUL2, HP, HP1BP3, HSD17B10, HSP90AA1, HSP90AA2P, HSP90AA4P, HSP90AB1, HSP90AB2P, HSP90AB4P, HSP90B1, HSPA12A, HSPA1B, HSPA1L, HSPA4, HSPA5, HSPA8, HSPA9, HSPB1, HSPD1, HSPE1,
HSPG2, HSPH1, HTATSF1, HUWE1, HYOU1, IARS1, IDH1, IDH2, IDH3A, IDI1, IFIT5, IFRD1, IGF2BP1, IGF2BP2, IGF2BP3, IGF2R, IGHA1, IGHM, IGKV1-5, IGLC1, IK, IKBIP, IKBKB, IKBKG, ILF2,
ILF3, ILK, ILKAP, IMMT, IMPDH2, INPP4B, INTS1, INTS12, INTS13, INTS3, IPO4, IPO5, IPO7, IPO8, IPO9, IQGAP1, IQGAP2, IQGAP3, ITGA2, ITGA3, ITGA4, ITGA5, ITGA6, ITGAV, ITGB1,
ITGB2, ITGB4, ITGB5, IWS1, JMJD6, JUP, KANK2, KARS1, KCTD12, KDM1A, KEAP1, KHDRBS1, KHSRP, KIDINS220, KIF11, KIF21A, KIF27, KIF2C, KIF4A, KIF5A, KIF5B, KIF5C, KIFBP, KLC1, KLC4,
KLHL12, KMT2D, KNTC1, KPNA1, KPNA2, KPNA3, KPNA4, KPNB1, KRAS, KRR1, KRT1, KRT10, KRT13, KRT14, KRT16, KRT18, KRT19, KRT2, KRT31, KRT4, KRT5, KRT6B, KRT75, KRT76, KRT77,
KRT8, KRT9, KTI12, KTN1, KYNU, LAGE3, LAMP1, LANCL1, LAP3, LARP1, LARP7, LARS1, LAS1L, LASP1, LCP1, LDHA, LDHB, LDHD, LDLRAP1, LENG8, LGALS1, LGALS3BP, LGALS4, LIMS1, LMAN2,
LMNA, LMNB1, LPCAT1, LPCAT2, LRBA, LRIG3, LRPPRC, LRRC40, LRRC47, LRRC57, LRRC59, LRRC8C, LRRFIP1, LRWD1, LSM12, LTA4H, LTN1, LTO1, LUC7L2, LUC7L3, LYAR, M6PR, MACF1, MAD1L1, MAGED1,
MAGED2, MAP2K2, MAP2K3, MAP2K7, MAP4, MAP7, MAPK1, MAPK3, MAPK8, MAPRE1, MARCKS, MARCKSL1, MARK2, MARS1, MATR3, MBD3, MCAM, MCM2, MCM3, MCM4, MCM5, MCM6, MCM9, MDH2, MDN1,
MED14, MED4, MEPCE, METTL13, MIF, MINPP1, MKI67, MKLN1, MLH1, MLKL, MMP2, MOGS, MORF4L1, MORF4L2, MOV10, MPP1, MRE11, MRM3, MROH1, MRPL1, MRPL11, MRPL12, MRPL13, MRPL15, MRPL19,
MRPL3, MRPL39, MRPL4, MRPL41, MRPL43, MRPL49, MRPL9, MRPS15, MRPS16, MRPS18B, MRPS2, MRPS21, MRPS22, MRPS23, MRPS25, MRPS26, MRPS27, MRPS28, MRPS34, MRPS35, MRPS5, MRPS6, MRPS7, MRPS9, MRTO4,
MSH2, MSH6, MSN, MTA2, MTHFD1, MTREX, MUC13, MVB12A, MVP, MX1, MYBBP1A, MYH10, MYH11, MYH14, MYH9, MYL12A, MYL12B, MYL4, MYL6, MYL6B, MYO10, MYO15B, MYO1A, MYO1B, MYO1C,
MYO1D, MYO1E, MYO1F, MYO6, NAA15, NACA, NACC1, NADSYN1, NAMPT, NANS, NAP1L1, NAP1L4, NAPA, NAPG, NARS1, NASP, NAT10, NBN, NCAPD2, NCAPD3, NCAPG, NCAPH, NCBP1, NCBP2, NCKAP1,
NCKAP1L, NCOR1, NCOR2, NCSTN, NDC80, NDUFA10, NDUFA2, NDUFA5, NDUFA9, NDUFS1, NDUFS3, NDUFV2, NECAP2, NEDD4, NEK9, NELFB, NELFCD, NFIC, NHERF1, NHP2, NIBAN1, NIBAN2, NIF3L1, NIPBL, NKRF,
NME1, NME2, NOLC1, NOMO1, NONO, NOP16, NOP2, NOP53, NOP56, NOP58, NOTCH1, NPEPPS, NPM1, NR2C2, NR2F2, NR2F6, NR3C2, NRBF2, NRDC, NSDHL, NSF, NSUN2, NSUN5, NTPCR, NUCLEOLIN,
NUDC, NUDT1, NUDT16L1, NUDT21, NUF2, NUMA1, NUP153, NUP155, NUP205, NUP210, NUP37, NUP50, NUP88, NUP93, NXF1, OGDH, OGDHL, OLA1, OPA1, OPLAH, ORC2, ORC3, OSBP, OSBPL11, OTUB1,
OTULINL, OXSR1, P4HB, PA2G4, PABPC1, PABPC3, PABPC4, PABPN1, PAFAH1B2, PAICS, PAIP1, PAK1, PAK4, PARP1, PARP4, PARVA, PARVB, PAWR, PAXIP1, PBRM1, PCBP1, PCBP2, PCF11, PCK2, PCMT1,
PCNA, PCNP, PDAP1, PDCD10, PDCD11, PDCD5, PDCD6, PDCD6IP, PDHA1, PDHA2, PDHB, PDIA3, PDIA4, PDIA6, PDLIM5, PDLIM7, PDXK, PELP1, PES1, PEX16, PFKFB2, PFKL, PFKM, PFKP, PFN1,
PGAM5, PGK1, PGM2, PHACTR4, PHAX, PHB1, PHF6, PHGDH, PI4KA, PICALM, PIK3R4, PIP, PIP4K2C, PITPNB, PKLR, PKM, PKN2, PKP3, PLA2G4A, PLAA, PLCB3, PLCD3, PLEC, PLEK2, PLIN3,
PLK1, PLOD1, PLOD3, PLRG1, PLS1, PLS3, PLXNB2, PMEPA1, PNN, PNO1, POGZ, POLD1, POLE, POLR1B, POLR1C, POLR2A, POLR2B, POLR2C, POLR2E, POP1, PPA2, PPAN, PPIA, PPIB, PPID,
PPL, PPM1G, PPP1CA, PPP1CB, PPP1CC, PPP1R14B, PPP1R15A, PPP2CA, PPP2CB, PPP2R1A, PPP2R1B, PPP2R2A, PPP2R2D, PPP2R3A, PPP4C, PPP5C, PPT1, PRDX1, PRDX2, PRDX3, PRDX6, PRKAA1, PRKACA, PRKACB, PRKAG1,
PRKAR2A, PRKCA, PRKCB, PRKCD, PRKCI, PRKDC, PRKRA, PRMT1, PRMT5, PRPF19, PRPF39, PRPF4, PRPF40A, PRPF6, PRPF8, PRPS1L1, PRPS2, PRR4, PRRC1, PRRC2A, PRXL2A, PSMA2, PSMA5, PSMA6, PSMA7,
PSMB1, PSMB2, PSMB3, PSMB5, PSMC1, PSMC2, PSMC3, PSMC4, PSMC5, PSMC6, PSMD1, PSMD11, PSMD12, PSMD13, PSMD14, PSMD2, PSMD3, PSMD6, PSMD7, PSMG1, PSMG2, PTBP1, PTCD3, PTER, PTGES2,
PTGES3, PTGFRN, PTK2B, PTTG1IP, PUF60, PUM1, PUM2, PURA, PUS1, PWP1, PYGB, QARS, QDPR, QKI, QPCT, RAB10, RAB11A, RAB11B, RAB12, RAB14, RAB15, RAB1A, RAB21, RAB35, RAB5A,
RAB5B, RAB5C, RAB6A, RAB7A, RAB8A, RABL6, RAC1, RAC2, RACGAP1, RACK1, RAD18, RAD21, RAD50, RAE1, RALB, RALY, RAMAC, RAN, RANBP2, RANBP9, RANGAP1, RAP1B, RAP2B, RAP2C, RARS1,
RBBP4, RBBP5, RBBP7, RBM10, RBM12, RBM14, RBM15, RBM17, RBM28, RBM3, RBM39, RBM4, RBM42, RBM45, RBMX, RBMXL2, RBX1, RCC1, RCC2, RCOR1, RDX, RFC2, RFC3, RFC4, RFC5,
RHOB, RHOC, RHOG, RIF1, RIGI, RILPL2, RING1, RIOK1, RNF2, RNH1, RNMT, RNPEP, RNPS1, ROCK2, RPA1, RPA2, RPL10, RPL10A, RPL10L, RPL11, RPL12, RPL13, RPL13A, RPL14, RPL15,
RPL17, RPL18, RPL18A, RPL19, RPL21, RPL22, RPL22L1, RPL23, RPL23A, RPL24, RPL26, RPL26L1, RPL27, RPL27A, RPL28, RPL29, RPL3, RPL30, RPL31, RPL32, RPL34, RPL35, RPL35A, RPL36, RPL37A,
RPL38, RPL4, RPL5, RPL6, RPL7, RPL7A, RPL7L1, RPL8, RPLP0, RPLP1, RPLP2, RPN1, RPP30, RPRD1B, RPS10, RPS11, RPS13, RPS14, RPS15, RPS15A, RPS16, RPS17, RPS18, RPS19, RPS2,
RPS20, RPS21, RPS23, RPS24, RPS25, RPS26, RPS27, RPS27A, RPS28, RPS3, RPS3A, RPS4X, RPS5, RPS6, RPS6KA1, RPS6KA2, RPS6KA3, RPS6KA4, RPS6KB2, RPS7, RPS8, RPS9, RPSA, RRAS, RRM1,
RRP12, RSL1D1, RSL24D1, RSU1, RTCA, RTCB, RTRAF, RUVBL1, RUVBL2, S100A8, S100A9, SAFB2, SAMHD1, SAR1A, SAR1B, SARNP, SARS1, SART1, SART3, SCAMP3, SCARA5, SCARB1, SCCPDH, SCFD2, SCP2,
SCRIB, SCYL1, SCYL2, SDCBP, SDHA, SDHB, SEC16A, SEC22B, SEC23A, SEC23B, SEC24C, SEC31A, SEC31B, SEC61B, SEC63, SEH1L, SELENBP1, SEPTIN11, SEPTIN2, SEPTIN7, SEPTIN9, SERBP1, SERPINA1, SERPINB1, SERPINB4,
SERPINB5, SERPINB6, SERPINB8, SERPINH1, SET, SETD3, SETX, SF1, SF3A1, SF3A3, SF3B1, SF3B2, SF3B3, SF3B4, SFPQ, SFSWAP, SFXN3, SGTA, SH3BP1, SH3GL2, SHMT2, SHOC2, SHROOM3, SIN3A, SIPA1,
SKP1, SLC1A5, SLC25A1, SLC25A11, SLC25A12, SLC25A13, SLC25A24, SLC25A3, SLC25A43, SLC25A5, SLC25A6, SLC2A1, SLC2A14, SLC2A3, SLC3A2, SLC7A1, SLC7A5, SLFN12L, SLK, SLX4, SLX4IP, SMAP2, SMARCA2, SMARCA4, SMARCA5,
SMARCAD1, SMARCB1, SMARCC1, SMARCC2, SMARCD1, SMARCE1, SMC1A, SMC2, SMC3, SMC4, SMCHD1, SMG1, SMN2, SNAP23, SND1, SNRNP200, SNRNP40, SNRNP70, SNRPA, SNRPB, SNRPB2, SNRPC, SNRPD1, SNRPD2, SNRPD3,
SNRPE, SNRPF, SNRPG, SNU13, SNUPN, SNW1, SNX1, SNX2, SORBS1, SPATA21, SPRTN, SPTAN1, SPTBN1, SQOR, SQSTM1, SRI, SRM, SRP14, SRP19, SRP54, SRP68, SRP72, SRPK1, SRPK2, SRPK3,
SRPRA, SRRM1, SRRM2, SRSF1, SRSF10, SRSF11, SRSF2, SRSF3, SRSF4, SRSF5, SRSF6, SRSF7, SRSF9, SSB, SSBP1, SSR1, SSR4, SSRP1, ST13, ST13P4, STAG1, STARD10, STAT1, STAT3, STAU1,
STIP1, STOM, STON2, STRBP, STRN3, STX3, STX4, STX7, STXBP2, STXBP3, SUB1, SUGT1, SUMO1, SUMO2, SUMO3, SUN2, SUPT16H, SUPT5H, SUPV3L1, SURF4, SYMPK, SYNCRIP, SYNE1, SYNGR2, TAF12,
TAF15, TAF9, TAGLN2, TALDO1, TAOK1, TARDBP, TARS1, TBL1XR1, TCEA2, TCOF1, TCP1, TECR, TENM4, TF, TFAM, TFB1M, TFG, TFRC, TGM2, TGM3, THOC1, THOC2, THRAP3, TIA1, TIAL1,
TIMM13, TIMM44, TIMM50, TK1, TKFC, TKT, TLN1, TMA16, TMC1, TMED10, TMPO, TMX1, TNPO1, TNPO2, TNRC6B, TNRC6C, TOE1, TOMM34, TOMM70, TOP1, TOP2A, TOX4, TP53I3, TPD52, TPI1,
TPM1, TPM3, TPP1, TPR, TPT1, TRA2B, TRAP1, TRAPPC3, TRIM25, TRIM26, TRIM28, TRIP12, TRIP13, TRMT10C, TRMT112, TRMT1L, TRMT6, TRMT61A, TRNAU1AP, TRUB1, TSG101, TSLIG3A, TSLIG3B, TSR1, TTC34,
TTC39B, TTC5, TTC9C, TTK, TTLL12, TUBA1A, TUBA1B, TUBA1C, TUBA3C, TUBA3E, TUBA4A, TUBAL3, TUBB, TUBB1, TUBB2A, TUBB3, TUBB4A, TUBB4B, TUBB6, TUBB8, TUBG1, TUBGCP2, TUBGCP3, TUFM, TUT4,
TWF1, TXN, U2AF1, U2AF2, U2SURP, UBA1, UBA5, UBA7, UBB, UBC, UBD, UBE2D1, UBE2L3, UBE2M, UBE2N, UBE2O, UBE2Q1, UBE3C, UBL4A, UBQLN1, UBQLN2, UBR5, UBXN1, UCHL5, UGDH,
UGGT1, UIMC1, UNC45A, UPF1, UPF2, UPF3B, UQCRC2, USO1, USP11, USP15, USP32, USP39, USP48, USP9X, VAC14, VAPA, VARS1, VASP, VCL, VCP, VDAC2, VIM, VPS26A, VPS28, VPS33B,
VPS35, VPS45, VPS4B, VRK1, VSNL1, VTA1, WAPL, WARS1, WASF2, WASHC2C, WASHC3, WASHC4, WASHC5, WDR1, WDR11, WDR18, WDR33, WDR5, WDR77, WDTC1, WIZ, WNK1, XPO1, XPO4, XPO5,
XPO6, XPO7, XPOT, XRCC1, XRCC4, XRCC5, XRCC6, XRN2, YAF2, YARS2, YBX1, YBX3, YES1, YTHDC2, YTHDF2, YWHAB, YWHAE, YWHAG, YWHAH, YWHAQ, YWHAZ, YY1, ZC3H10, ZC3HAV1, ZCCHC3,
ZFR, ZMPSTE24, ZNF140, ZNF302, ZNF326, ZNF346, ZNF407, ZNF638, ZNF76, ZNFX1, ZW10, ZWILCH, ZYX

Set: CAND1
cullin-associated and neddylation-dissociated 1.  (NCBI Entrez Gene Database, 55832)
Link: http://www.ncbi.nlm.nih.gov/gene/55832
